Organism: Homo sapiens
Source: ChEA3 tissue library, lung
Content: genes co-expressed with the factor in samples of this tissue

Co-expressed genes (300):
ETS1, EVL, SMARCA2, CD4, ADH1B, CLK1, CDKN1B, SPON1, KCTD12, GPRASP1, ABCA8, RASL12, ECM2, A2M, LPAR6, COL6A6, PLXDC2, KAT2B, CYTH1, CD34, HECA, BMP5, CNOT6L, SELENOP, LUM,
CYYR1, ITGA8, SPARCL1, MEOX2, CELF2, GPC3, ZEB2, TBX4, CBX7, SNRK, SCN7A, BTN3A1, APLNR, CD93, PRDM6, TBC1D2B, TRANK1, CMKLR1, KDR, SAMHD1, SKI, TGFB3, PLEKHA2, LYVE1, IL7R,
CXCL12, DDX17, IGSF10, CTSO, FBXL3, TXNIP, C7, PIK3R1, EGFL6, ERG, RBMS1, IQSEC1, BTN3A3, APOL3, GIMAP8, RP5-1052I5.2, ARHGEF6, FAM13C, SLFN11, DDX6, HIPK1, TNFRSF14, GAS7, TLDC2, PARVG,
AKNA, COL21A1, LIFR, TCF4, MGAT4A, MSL2, MAN1A1, SUSD6, NKTR, ABI3BP, FMNL3, ADCY7, FLI1, RBM5, COL14A1, RASSF2, GDF10, AXIN2, ITM2B, EDNRA, MARF1, NKD1, PRDM2, UBA7, DMTF1,
RSPO2, MGP, VASH1, PREX2, WDR91, CDH5, NCKAP1L, INTS6L, CCDC88B, OGA, TP53INP1, COLEC12, STING1, PLCB2, P2RY14, RSRP1, DOCK2, ARHGAP31, STAB1, RAPGEF1, CARD8, PCDH12, GUCY1A2, TACC1, CIRBP,
RNF38, ARGLU1, TENT5C, SLIT3, WNT2, DYRK1A, MDFIC, DIPK2B, ITPKB, SPOCK2, MEF2A, SH3TC1, ZMAT1, NLRC5, FRMD4B, TRIB2, ARHGEF1, SACM1L, VPS36, CCR2, RAP1A, TNS1, RBM6, DAAM2, ADCY4,
PLXND1, QKI, SHROOM4, SESN3, IL33, PPP2R5A, C1QTNF7, S1PR1, ADA2, EPS15, ZDHHC17, GAB1, EDNRB, RGS5, TMT1A, FAM162B, GIMAP6, RBL2, IKZF1, PIEZO2, TNXB, PNRC2, ZNF300P1, STAT5B, SNX1,
RGL1, NDNF, CASS4, PTPRD, NPNT, KLF2, ACE, IL1R1, RP11-1094M14.8, UBL3, TPT1, CALCRL, ENPP2, CCND2, ARHGEF7, NOTCH4, ABCA10, PDE7A, UTRN, FGD5, ATXN7, RNF146, SPATA13, SATB1, AEBP1,
RASSF4, ERAP1, NHSL1, ZNF831, WSB1, AFF1, TNRC6C, TMC8, ATXN1, CD302, RNF19A, SETBP1, DPT, SFRP2, FCHSD2, BTG2, KDM5D, ERCC5, MMRN2, ARHGAP4, CHRDL1, CTDSP2, CGNL1, ACVRL1, EZH1,
GPRIN3, MAMDC2, ADARB1, STIM2, CDO1, PER1, AOC3, LAMA2, FBLN1, PPP1R16B, ENPEP, N4BP2L2, PTH1R, VEGFD, FHL5, CLEC14A, GGA2, PJA2, ITPR1, ANGPTL1, CYBRD1, PDE3B, NAIP, CALCOCO1, MLLT6,
COL6A5, KLHL24, FGL2, HIPK3, ZFP36L2, ITK, MYH11, SLIT2, STAT2, KIF21B, RP5-966M1.6, BCL6B, GOLGA8A, CYLD, NHLRC3, ARHGEF15, EFCAB14, PRELP, ITSN2, MPEG1, KAT6B, CRYBG1, SORBS1, IL11RA, TRPC6,
MSL3, MAP3K1, HEYL, PTPRB, NLRP1, DOCK8, KLHL3, AQP1, TMEM273, ZNF423, N4BP1, LDB2, FOXO1, DCHS1, ZFP36, SMAD4, JCHAIN, KLF9, PODN, DOCK4, NBEAL2, NFIB, PHF11, MACF1, NEK7

Transcription factor: MAF (MAF bZIP transcription factor)
